# Tbpl1 (TATA box binding protein-like 1)

Organism: Mus musculus
Source: TFLink, small-scale evidence

Targets (4):
- Prm1 (protamine 1): inferred by curator [TRRUST]; PMID 21383078, 29087512
- Nf1 (neurofibromin 1): chromatin immunoprecipitation assay, inferred by curator [GTRD, TRRUST]; PMID 15767669, 29087512, 27924024
- Prm2 (protamine 2): inferred by curator [TRRUST]; PMID 21383078, 29087512
- Tnp1 (transition protein 1): inferred by curator [TRRUST]; PMID 21383078, 29087512
